Organism: Canis lupus familiaris
Source: Gene Ontology annotations
Aspect: biological process
Evidence codes: IBA biological aspect of ancestor; IEA electronic annotation

Genes annotated directly (1):
- PEX2 (peroxisomal biogenesis factor 2): involved in, IEA; IBA

Genes annotated directly: involved in, IBA; IEA (6):
ABCD1, ABCD2, ABCD3, ABCD4, LOC119869278, PEX12

Genes annotated directly: involved in, IEA (7):
PEX10, PEX19, PEX11A, PEX3, PEX16, PEX6, PEX1

Further genes annotated to more specific terms (15):
- SEC16B (SEC16 homolog B, endoplasmic reticulum export factor)
- A0A8I3P6Z7
- OPA1 (OPA1 mitochondrial dynamin like GTPase)
- ACOT8 (acyl-CoA thioesterase 8)
- PEX13 (peroxisomal biogenesis factor 13)
- PEX5L (peroxisomal biogenesis factor 5 like)
- FIS1 (fission, mitochondrial 1)
- LONP2 (lon peptidase 2, peroxisomal)
- PEX7 (peroxisomal biogenesis factor 7)
- PEX11B (peroxisomal biogenesis factor 11 beta)
- LOC119868890 (dynamin-1-like protein)
- PEX11G (peroxisomal biogenesis factor 11 gamma)
- PEX5 (peroxisomal biogenesis factor 5)
- PEX14 (peroxisomal biogenesis factor 14)
- DNM1L (dynamin 1 like)

GO term: peroxisome organization
A process that is carried out at the cellular level which results in the assembly, arrangement of constituent parts, or disassembly of a peroxisome. A peroxisome is a small, membrane-bounded organelle that uses dioxygen (O2) to oxidize organic molecules.
Identifier: GO:0007031
Synonyms: peroxisome organisation
Parent terms: is a organelle organization
Child terms with annotated genes: peroxisome fission (11); ER-dependent peroxisome organization (1); protein localization to peroxisome (13)
